# regulation of cellular response to manganese ion (GO:1905802)

Organism: Caenorhabditis elegans
Source: WormEnrichr library Coexpression Predicted GO Biological Process 2018
Set type: genes predicted for the term from their co-expression with genes already linked to it

Genes (200):
aat-5, abts-3, acr-5, acy-2, aex-6, amt-3, bug-1, C01F1.6, cab-1, cal-4, camt-1, cdka-1, cebp-1, ceh-14, cha-1, chc-1, cho-1, ckk-1, ckr-2, cmk-1, cpna-5, cyld-1, dab-1, daf-2, daf-37,
daf-4, daf-5, dagl-2, dgk-1, dkf-2, dop-1, dop-2, dop-3, dop-5, dyn-1, eat-4, eat-6, egl-10, egl-2, egl-21, egl-36, egl-4, egl-47, exp-1, F10E7.9, F21D12.3, F30F8.10, F54C9.7, flp-1, flp-12,
flp-9, gar-1, gar-2, gbb-1, gbb-2, gcs-1, gcy-18, gcy-28, gcy-8, gei-17, glc-3, gld-4, glr-1, glr-5, gnrr-4, gpa-3, gpa-7, gpcp-1, grk-2, gst-4, hda-4, hif-1, hipr-1, hpo-11, hrde-1,
hsp-90, ida-1, K09E9.4, K11H12.9, kcnl-2, kin-1, kin-4, klu-2, kvs-1, lgc-30, lgc-38, lgc-39, lgc-46, lgc-56, lgc-57, lgc-58, lin-14, lin-41, lip-1, lite-1, M03C11.1, madd-4, mak-1, marc-5, mca-3,
mec-18, mec-4, mec-9, mef-2, mgl-3, mnk-1, mod-1, mtm-6, nca-2, ncx-4, nhl-2, nhr-6, nkb-1, nlp-1, nlp-14, nmr-1, npp-9, npr-14, npr-16, npr-17, npr-18, npr-27, npr-28, npr-3, nprt-1,
nxf-1, odr-3, olrn-1, osm-3, pcf-11, pde-1, pde-2, pde-3, pde-4, pdfr-1, pitr-1, pkc-1, plc-1, pmr-1, ptl-1, pygl-1, qui-1, rab-3, rab-37, rabx-5, rbf-1, rga-6, rimb-1, sbt-1, scd-2,
scrm-1, ser-3, ser-7, slo-2, sms-1, snet-1, snn-1, snt-3, snt-4, snt-5, sol-1, syd-1, T04A8.7, tag-180, tbc-14, tbc-16, tbc-18, tbc-8, tig-2, tom-1, trk-1, trp-1, trp-2, twk-17, twk-29,
twk-43, twk-7, tyra-3, ubc-17, ubc-8, unc-10, unc-103, unc-104, unc-11, unc-13, unc-14, unc-16, unc-18, unc-2, unc-25, unc-26, unc-31, unc-58, unc-7, unc-77, unc-79, unc-80, unc-9, wdr-23, ZC266.1
